# sideroblastic anemia 1

Organism: Drosophila melanogaster
Source: Alliance of Genome Resources disease annotations
Evidence codes: IEA electronic annotation

A sideoblastic anemia that is characterized by the presence of microcytic hypochromic anemia and iron overload, and has material basis in X-linked inheritance of mutation in the ALAS2 gene that enocdes aminolevulinic acid synthase that catalyzes the first step in heme production.

Associated genes (1):
- Alas (Aminolevulinate synthase): implicated via orthology, IEA based on ALAS2 (Hsa)

Identifier: DOID:0060063
Synonyms: ANH1; congenital sideroblastic anaemia; Erythroid 5-Aminolevulinate Synthase Deficiency; Hereditary Iron-Loading Anemia; hereditary sideroblastic anemia; sex-linked hypochromic sideroblastic anemia
Parent terms: is a hypochromic microcytic anemia; is a X-linked recessive disease; is a sideroblastic anemia
